Term: adrenal gland cancer cell
Species: Rattus norvegicus
Database: TISSUES (Jensen lab), knowledge channel; confidence from 1 to 5
Description: Adrenal gland cancers are rare cancers occuring in the endocrine tissue of the adrenals. They are characterized by overproduction of adrenal gland hormones.
Identifier: BTO:0000592
Aspect: BrendaTissueOBO

Genes annotated directly (1):
- Ptprr (protein tyrosine phosphatase, receptor type, R): confidence 4, UniProtKB-RC
